# superoxide anion generation

Organism: Homo sapiens
Source: Harmonizome dataset GO Biological Process Annotations 2015
Set type: biological process

The enzymatic generation of superoxide, the superoxide anion O2- (superoxide free radical), or any compound containing this species, by a cell in response to environmental stress, thereby mediating the activation of various stress-inducible signaling pathways. (Gene Ontology, GO_0042554)

Genes (14):
- PRG3 (proteoglycan 3, pro eosinophil major basic protein 2)
- NOX1 (NADPH oxidase 1)
- SOD2 (superoxide dismutase 2)
- DUOX1 (dual oxidase 1)
- NOX5 (NADPH oxidase 5)
- NCF2 (neutrophil cytosolic factor 2)
- SOD1 (superoxide dismutase 1)
- CYBA (cytochrome b-245 alpha chain)
- ALOX12 (arachidonate 12-lipoxygenase, 12S type)
- EDN1 (endothelin 1)
- NOX4 (NADPH oxidase 4)
- NOX3 (NADPH oxidase 3)
- CYBB (cytochrome b-245 beta chain)
- NCF1 (neutrophil cytosolic factor 1)

Link: http://amigo.geneontology.org/amigo/term/GO:0042554
